Organism: Homo sapiens
Source: ChEA3 tissue library, endocrine glands
Content: genes co-expressed with the factor in samples of this tissue

Co-expressed genes (300):
DHCR24 HMGCR PEG3 RP11-446H18.1 PHF10 NRK LDLR GNRHR HMGCS1 MSMO1 NR5A1 FBN2 DUSP16 MBL2 PGRMC1 ADGRL3 SH3BP5 BTBD3 TCAF1 EHD3 SLC26A1 FREM1 PRKACA PTPRH IGF2
GRAMD1B SLC26A2 SCAP CH507-42P11.8 ACACA PAPSS2 MOB4 CYP51A1 MAP3K15 IDI1 RDX FBXO10 ZNF117 SERPINA12 SQLE CDK8 GNS ALPK3 DPP10 SOAT1 SLC23A2 SYP EPB41L1 SLC46A3 ALAS1
TMEM63C CPEB4 CD46 IDH1 HS2ST1 TGFBR3 CD83 CHSY1 HSPE1-MOB4 SH3PXD2B SULT2A1 RP11-815D16.1 PPP2R1A BRCC3P1 HSPE1P20 SLC16A9 KLHL13 PLB1 LYVE1 HSPD1 ALDH3A2 RP11-56M3.1 FDX1 GRK5 RNF144A
TRUB1 SC5D ZNF189 PRKAR1A PITRM1 MRAS AOC3 ASB4 PPM1E RNFT1P2 SLC6A5 FN3K GALC TMEM26 GPR149 ZNF275 SPARC HADHA ATRNL1 CLCN3 CYP11A1 ASTN1 CYP3A7 FREM2 RPRD1A
SECISBP2L NPR3 RBBP7 PLAGL1 CIMIP2B COL15A1 SMPDL3A MC2R FAM222A RFX6 RP11-537H15.4 DHX32 MSH6 AC007395.4 SRXN1 C2CD2 KARS1P2 GPRC6A FGG ANKRD46 BBS2 DLD MSI2 CYP17A1 HSPA9
ITGA8 REPS2 SCML2P2 GPAT4 ZDBF2 DDX3Y DHCR7 JAKMIP2 NPTX1 ROBO1 SLC8A1 VCAM1 ITGA1 SMARCA1 FADS2 BMP6 ATPAF1 ENO1P4 CEL GPD1L SLC34A1 SLC1A2 RPL23AP14 MCFD2 HSDL1
ALB APOC3 FGB SEC63 GK FGA UBFD1 B4GALT5 SREBF2 MINPP1 BLOC1S5-TXNDC5 LGR4 BLTP2 TESK1 STMN4 STAR UGP2 FBXL7 MTATP6P16 SERPINA4 ZNF711 HOXA5 FDFT1 ADCY6 SEMA6A
ELMOD2 GC ATP2B2 SERPINA11 SMIM10L2B CYB5B KCNT1 KCTD20 PEG10 CYP21A2 ITIH2 DNAJC6 AMBP IGSF11 PTGFRN VAPB COL6A4P1 PRKAB2 CILK1 GDF2 ZNF616 PNLIP CDKN1C PIK3CA FRMD5
ITFG1 NRCAM SLC1A4 INSIG1 LSS MT-ATP6 MAT1A MBTPS2 SLC2A12 SLC35D1 TMEM47 LONP1 NDRG4 DDB1 HSD17B11 MAPK4 SIMC1 WDR64 HPGD ALDOB MXRA7 RAB18 PIRT ADRA2B AFP
TSPAN12 SYPL2 CYP21A1P SERPINA7 PTP4A1 ABCA5 ERMP1 CTD-2104P17.1 HADHB IARS2 SLC2A2 STARD4 AS3MT GRIA2 AMIGO1 SERPINC1 CPN1 IBTK SLC2A13 APOB SCARB1 SERPINA5 LRRC8B F13B LYZL2
GCOM1 CSH1 TMEM97 CDH20 MGAT5 PAK6 UBXN4 TMEM86A BBX ARMC10P1 FCRLA NLK NDUFS1 GATA6 PLCL2 GSTA4 CCDC69 SEC14L1 MBNL3 APOA2 RP5-891H21.5 SLC30A1 ST3GAL4 DLC1 SPTLC2
PRKAR2B IQSEC1 GPC4 PLAAT5 PLBD2 UGT2B10 ALDH1A2 ETFDH DAAM2 RHOU VAT1L AHSG GASK1B BACE1 SERINC1 BSN RNF6 TMEM167A FGF9 ARHGAP36 PEX3 EXTL2 ASB13 MAGEL2 IREB2

Transcription factor: FOXO4 (forkhead box O4)
